Organism: Drosophila melanogaster
Source: FlyBase phenotype annotations (phenotypic class, or the anatomical structure affected)

Genes whose perturbation gives this phenotype (1):
- Creld (Cysteine rich with EGF like domains): Creld<Δ51> PMID:35867795

Phenotype: adult cardial cell
Cell that forms the wall of the adult dorsal vessel. There are 84 of these cells per dorsal vessel (Lehmacher et al., 2012).
Identifier: FBbt:00058240
Synonyms: adult cardiomyocyte
Parent terms: is a cardial cell; part of adult dorsal vessel
